Organism: Mus musculus
Source: miEAA, GO Annotations indirect mature

microRNAs (20):
- mmu-miR-31-5p
- mmu-miR-297a-5p
- mmu-let-7b-5p
- mmu-miR-20a-5p
- mmu-miR-7b-5p
- mmu-miR-425-5p
- mmu-miR-17-5p
- mmu-miR-203-5p
- mmu-miR-1943-5p
- mmu-miR-690
- mmu-miR-680
- mmu-miR-200a-3p
- mmu-miR-882
- mmu-miR-9-5p
- mmu-miR-434-3p
- mmu-miR-185-5p
- mmu-miR-340-5p
- mmu-miR-758-3p
- mmu-miR-3473a
- mmu-miR-324-3p

microRNA set: metanephros morphogenesis (GO:0003338)
